intra-Golgi vesicle-mediated transport
Canis lupus familiaris, Gene Ontology annotations

The directed movement of substances within the Golgi, mediated by small transport vesicles. These either fuse with the cis-Golgi or with each other to form the membrane stacks known as the cis-Golgi reticulum (network).

Identifier: GO:0006891
Synonyms: intra-Golgi transport
Parent terms: is a Golgi vesicle transport
Child terms with annotated genes: retrograde transport, vesicle recycling within Golgi (10); inter-Golgi cisterna vesicle-mediated transport (1)
Aspect: biological process
Evidence codes: IBA biological aspect of ancestor; IEA electronic annotation

Genes annotated directly (1):
- COG5 (component of oligomeric golgi complex 5): involved in, IEA; IBA

Genes annotated directly: involved in, IEA (14):
COG1, COG3, COG6, COG8, COPA, COPB2, COPE, COPG1, COPG2, COPZ1, COPZ2, RAB33B, VTI1A, VTI1B

Genes annotated directly: involved in, IBA (4):
TRAPPC3, TRAPPC3L, TRAPPC9, YKT6

Genes annotated directly: involved in, IBA; IEA (6):
COG2, COPB1, GOSR2, LOC119866770, NSF, TRAPPC10

Further genes annotated to more specific terms (5):
COG4, COG7, GOSR1, DOP1B, GOLGA5
